positive regulation of leukocyte apoptotic process
Homo sapiens, Harmonizome dataset GO Biological Process Annotations 2015

Any process that activates or increases the frequency, rate or extent of leukocyte apoptotic process. (Gene Ontology, GO_2000108)

Link: http://amigo.geneontology.org/amigo/term/GO:2000108
Set type: biological process

Genes (26):
ADAM8, ANXA1, BAX, CCL5, CDKN2A, FNIP1, HCAR2, IDO1, IL10, JAK3, LGALS16, LYN, MEF2C, NFKBID, NR4A3, P2RX7, PDCD1, PDCD7, PRELID1, RAPGEF2, SIGLEC1, SIRT1, TGFB2, TP53, WNT5A,
ZC3H8
